Organism: Homo sapiens
Source: DSigDB
Evidence: approved drug, PubChem bioassay activity

Targets (2):
- CHRNA3 (cholinergic receptor nicotinic alpha 3 subunit)
- CHRNB4 (cholinergic receptor nicotinic beta 4 subunit)

Compound: MECAMYLAMINE HYDROCHLORIDE
